Organism: Homo sapiens
Source: Enrichr library TargetScan microRNA 2017
Set type: predicted targets of a microRNA
Resource: http://www.targetscan.org/

Genes (1678):
A1CF A4GNT AAK1 AASDHPPT ABCB5 ABCC5 ABHD13 ABHD5 ABL1 ABL2 ABLIM2 ACTBL2 ACTC1 ACTR1A ACVR1C ACVR2A ACVR2B ADAM11 ADAM22 ADAMTS4 ADAMTSL1 ADAMTSL5 ADAR ADCY1 ADCY9
ADCYAP1 ADGRG2 ADGRG6 ADH5 ADIPOQ ADIPOR2 ADM ADNP2 AFAP1 AFAP1L1 AFAP1L2 AFF1 AGBL2 AGFG1 AGGF1 AGPAT4 AGTR2 AGXT2 AHCYL1 AHR AJUBA AK4 ALDH3A2 ALDH6A1 ALDOC
ALG10B ALG9 ALS2 AMIGO1 AMIGO2 AMOT AMOTL1 AMZ1 ANGPTL3 ANKRD12 ANKRD22 ANKRD26 ANKRD49 ANKRD50 ANKS1A ANO7 ANTXR1 AP1S2 APBB2 APLN APOBEC4 APOC4 APOL1 APOL4 APOL6
APPBP2 AQP1 AQP10 AQP11 ARAP3 ARFGAP3 ARFIP1 ARFRP1 ARGFX ARHGAP42 ARHGAP5 ARHGEF12 ARHGEF26 ARHGEF38 ARID1B ARL13B ARL17A ARL4C ARMC8 ARMCX3 ARPC1B ARPC5 ARSB ART5 AS3MT
ASB4 ASCC3 ASF1A ASPRV1 ATAD3C ATCAY ATG16L1 ATMIN ATP11C ATP12A ATP1A2 ATP2B2 ATP2C1 ATP6V1C1 ATP8B1 ATP9A ATXN2L AUTS2 AZIN1 B3GNT6 BAALC BAAT BACE2 BBIP1 BCL10
BCL11A BCL2L14 BCLAF3 BLOC1S5 BLOC1S6 BMF BMP7 BMPR1B BMS1 BNC2 BOD1 BRCA2 BRD1 BRD9 BRIP1 BRMS1L BRPF3 BRWD1 BRWD3 BTBD8 BTF3L4 BUD13 C10orf105 C16orf46 C18orf32
C19orf12 C1GALT1 C1orf116 C1orf21 C1orf56 C1QTNF7 C1RL C21orf58 C21orf91 C22orf39 C2orf68 C3orf62 C4orf46 C4orf51 C5orf24 C5orf63 C8orf34 C8orf44-SGK3 CACNA1E CACNG8 CADM2 CADPS2 CALD1 CAMKK2 CAPN3
CARINH CASC3 CASS4 CBL CBR4 CBX1 CBX4 CBX5 CBX7 CCDC117 CCDC125 CCDC14 CCDC140 CCDC144NL CCDC25 CCDC50 CCDC68 CCL11 CCNA2 CCNG1 CCNT2 CCNY CCPG1 CCT6A CD1D
CD2BP2 CD5 CD80 CD84 CD8A CDADC1 CDC23 CDC42 CDC50A CDC7 CDH23 CDHR3 CDK12 CDK14 CDS2 CDV3 CELF2 CEMIP CENPA CENPK CENPO CEP104 CEP120 CEP63 CEP68
CERCAM CERK CERT1 CFAP97 CGN CHM CHMP5 CHORDC1 CHST12 CHSY1 CIAO1 CILK1 CISD2 CISH CKAP2 CKAP4 CLCA2 CLCN3 CLDN12 CLDN18 CLEC1A CLEC7A CLK2 CLN6 CLOCK
CLVS1 CMC4 CMKLR1 CMTR2 CNBP CNOT11 CNOT4 CNOT6 CNST CNTNAP4 CNTNAP5 COG3 COG6 COL12A1 COL26A1 COL4A4 COL9A1 COLEC10 COMMD9 COPS2 CORO2A COX14 COX15 COX18 COX19
CPEB1 CPEB2 CPPED1 CPS1 CPXM2 CRAMP1 CREB5 CREBL2 CREBZF CRP CRPPA CRTAM CSGALNACT2 CSMD1 CSNK1A1L CSNK1G1 CTBS CTCFL CTNNBIP1 CTSB CX3CL1 CXCL10 CXCR1 CXCR2 CXorf38
CYP27C1 CYP4F3 CYRIA DAB2 DARS2 DAZAP2 DCAF10 DCAF12L1 DCAF16 DCAF4L1 DCAF5 DCAF8 DCAF8L1 DCBLD2 DCDC2 DCLK3 DCLRE1B DCUN1D5 DCX DDHD1 DDHD2 DDN DDTL DDX19A DDX50
DEFB132 DEGS1 DENND11 DENND1B DENND5B DFFA DGKB DGKE DGKH DGKI DHFR DIDO1 DIO2 DIO3 DIP2C DIPK2A DIPK2B DIS3 DLGAP1 DLGAP2 DLGAP4 DMAC1 DMAC2 DMD DNAJB5
DNAJC10 DNAJC15 DNAJC21 DNAJC24 DNAJC3 DNALI1 DNM3 DNMT3A DPH3 DPH5 DR1 DSC1 DSC2 DSTYK DTD2 DTNA DTWD1 DUSP16 DUSP19 DUSP5 DYNLT5 E2F2 E2F7 ECHDC1 ECHDC2
ECPAS EDA EDEM3 EEF1A1 EFCAB13 EFCC1 EFEMP2 EI24 EID2B EIF1AX EIF2A EIF2S1 EIF3A EIF4EBP2 EIF5 EIF5A2 ELAC1 ELOVL5 ELP3 EML1 ENDOD1 ENKUR ENOPH1 ENPP1 ENPP4
ENPP6 ENTPD1 EPHA10 EPHA4 EPHB4 EPM2A EPN3 EPOP ERAL1 ERC1 EREG ERMP1 ERN1 ERO1B ESRP1 ESRP2 ESYT2 ETAA1 ETNK1 ETS1 ETV7 EVA1A EXOC5 EXOG EXPH5
EYA1 EYA3 F2R FAM120C FAM124A FAM13A FAM169A FAM169BP FAM199X FAM204A FAM221B FAM222B FAM32A FAM43B FAM91A1 FANCC FASTKD2 FAT3 FAXC FAXDC2 FBRS FBXO21 FBXO27 FBXO3 FCGR1A
FCGRT FCRLB FDXR FGF12 FGF2 FGF5 FGFR1OP2 FGGY FICD FKBP14 FKBP5 FKBP7 FKBP9 FKTN FMO2 FNDC3B FNDC9 FNTA FOXA1 FOXK1 FOXM1 FOXN2 FOXN3 FOXP2 FRMD1
FRS2 FSHB FSTL4 FSTL5 FUT3 FUT7 FUT9 FXR1 FYRD1 FZD1 FZD3 FZD7 G6PC2 GAB2 GABARAPL2 GABBR2 GABRA4 GABRB1 GABRB3 GABRG1 GABRR1 GALC GALNT10 GALNT4 GALNT7
GARIN1A GAS7 GATC GATM GBE1 GCA GCOM1 GCSAM GCSAML GDAP1 GDAP2 GDE1 GDPD1 GFI1 GFM2 GFPT1 GGCX GID4 GINS2 GJA3 GJB5 GLCCI1 GLYCTK GNA13 GNE
GNG12 GNG2 GNG7 GNL1 GNL3L GNPNAT1 GOLGA6L1 GOLGA6L6 GOLGA6L9 GOLGA7B GPALPP1 GPATCH4 GPC6 GPD1 GPD1L GPR12 GPR156 GPR158 GPR15LG GPR180 GPR55 GPR85 GPR88 GPRASP1 GPRASP3
GPRIN1 GRB10 GREM1 GRIA3 GRID1 GRPEL2 GSK3A GSPT1 GSS GTF2F2 GTF2H1 GTF2H5 GTF3C3 GUCY1A1 GUCY2C GUF1 H6PD HAPLN4 HAS3 HAUS2 HAUS6 HBS1L HCN4 HDAC2 HDAC8
HDLBP HECTD2 HECW1 HECW2 HEG1 HEXIM1 HEYL HGSNAT HHIPL2 HIF1AN HIPK2 HIVEP2 HLA-DOB HLA-DPB1 HLA-E HLTF HM13 HMCN1 HMGN2 HNRNPA2B1 HNRNPUL2 HOMEZ HOXB3 HOXD9 HPS4
HRH4 HS3ST4 HS6ST3 HSD17B12 HSFY1 HSFY2 HSPA13 HTR1D HTR5A HTRA2 HYCC2 ICMT IDH1 IFI44L IFNLR1 IFRD1 IFT80 IGSF11 IHH IKZF2 IL17A IL17RA IL17RD IL1RAP IL23R
IL36RN IL6ST IMPACT INHBE INKA2 INO80D INPP4A INSM1 INTS6 IPMK IPO5 IPO9 IRF4 IRF6 IRS1 ISX ITFG2 ITGA11 ITGAL ITGAV ITK ITPRID2 IYD JADE3 JAK2
JDP2 JRK KANSL3 KAT2B KATNAL1 KBTBD13 KBTBD6 KBTBD8 KCMF1 KCNG3 KCNJ15 KCNJ3 KCNK3 KCNQ3 KCNV1 KCTD11 KCTD12 KCTD21 KDM7A KIAA0040 KIAA0408 KIDINS220 KIF1B KIF20B KIF3A
KIN KIRREL1 KLB KLF12 KLF3 KLF6 KLHDC10 KLHL13 KLHL15 KLHL3 KLHL4 KLHL42 KLHL5 KLHL6 KMT5B KPNA4 KPNA6 KRT10-AS1 KRTAP4-11 KRTAP4-7 KRTAP4-9 KSR2 LACC1 LAMC1 LAMC2
LAMP2 LANCL1 LCLAT1 LCP1 LDAH LEKR1 LEP LEPROT LGALS8 LHFPL3 LHX2 LILRA6 LIMA1 LIMCH1 LIMD1 LIMS1 LINC02693 LINC02872 LINC03122 LMAN2L LOX LOXL4 LPCAT1 LPP LRAT
LRP1 LRP12 LRP6 LRP8 LRPPRC LRRC32 LRRC55 LRRC58 LRRC8C LRRCC1 LRRFIP1 LRRK1 LRRK2 LRRTM4 LRTOMT LSAMP LSM14A LTBR LUC7L3 LUZP2 LUZP4 LYRM2 MACC1 MAGEB4 MAGIX
MAGT1 MAK16 MALT1 MAN2A2 MAP1B MAP2K5 MAP4 MAP4K4 MAP4K5 MAP7D3 MAP9 MAPK1 MARCHF1 MARCHF5 MARK1 MARK4 MASP1 MAST4 MAT1A MB21D2 MBD4 MBNL3 MC2R MCF2L2 MCMDC2
MCTP2 MCTS1 MDM2 MDM4 MEAF6 MEAK7 MECOM MED13 MED18 MED20 MEFV MEGF9 METTL14 METTL4 METTL8 MFSD11 MGAT4A MIEF1 MIGA1 MINDY2 MIS12 MISO1 MKRN2 MLANA MLH3
MLLT6 MMAA MME MMP19 MMP24 MMP28 MMP8 MMRN2 MOB3B MOCS2 MPPED2 MPRIP MPZL1 MR1 MRAS MREG MRGPRF MRGPRX2 MRPL19 MRPL22 MRPL35 MRPL44 MRPL48 MRPS14 MRPS18C
MRTFB MS4A1 MS4A2 MSRB3 MSX2 MTAP MTARC1 MTCL3 MTF1 MTNAP1 MTRF1 MTRF1L MTSS1 MXD1 MXRA7 MYEOV MYH15 MYLIP MYO1F MYO3B MYO6 MYOD1 MYOG MYT1L NAA25
NAA50 NALF1 NALF2 NANOG NAP1L1 NAPB NAPG NAV1 NAV2 NBPF11 NBPF14 NBPF15 NBPF3 NBR1 NCAM2 NCAPD2 NCBP1 NCMAP NCOA1 NCOA2 NCOA4 NDE1 NDST3 NEFL NEGR1
NEK4 NETO1 NETO2 NEURL1B NEXMIF NFATC2IP NFKBIB NHLRC1 NHLRC4 NID1 NIPA1 NKIRAS1 NKX3-1 NLN NMD3 NME4 NMNAT2 NMNAT3 NOL10 NOM1 NOMO1 NOMO2 NOMO3 NOS1AP NPC1L1
NPL NPTX1 NR2E1 NR4A3 NRCAM NSD2 NSL1 NSRP1 NSUN5 NSUN6 NTRK2 NUCKS1 NUDT16 NUDT4 NUP50 NXPE3 NYAP2 OAS2 OAZ1 OBI1 ODR4 OGFOD1 OLA1 OLIG2 OLR1
ONECUT2 OPA3 OPCML OPN5 OPRK1 OR13A1 OR2C3 OR3A2 OR4C12 OR4N4 ORAI2 ORC4 ORMDL2 OSBPL1A OSGIN2 OTOR OTUD4 OTUD7B OTULIN OXSR1 PABIR2 PABIR3 PABPC4L PAFAH1B2 PAFAH2
PAG1 PAICS PAIP2B PAK1 PALM2AKAP2 PAPOLA PAPOLB PAPOLG PAPPA PAQR5 PAQR8 PARG PARP11 PARVA PATE2 PAX3 PBRM1 PBX2 PCBD2 PCBP4 PCDHGA7 PCGF5 PCNP PCYOX1 PCYT1B
PDCD6 PDCD6IP PDE10A PDE11A PDE1A PDE3A PDE4A PDE4D PDP2 PDXK PEAK1 PEG10 PEX11B PEX19 PFKFB2 PFKFB3 PGCKA1 PGR PHACTR2 PHIP PHKB PHLPP2 PHTF2 PI4KB PIK3CD
PIK3CG PIKFYVE PIM2 PIP4P2 PIRT PITPNA PKD1L1 PKN2 PKNOX1 PLA2G12A PLA2G3 PLAA PLAAT5 PLAGL2 PLCL1 PLCXD3 PLEK PLEKHA2 PLEKHA8 PLEKHM3 PLEKHO2 PLGLB1 PLGLB2 PLP2 PLPP5
PLPP6 PLXNB2 PM20D2 PMM1 PMP2 PNMA3 PNMA8A PNPLA1 POC1B-GALNT4 PODXL POGLUT3 POLH POLR2F POLR2M POTEM POU2AF1 POU2F1 POU3F2 PPARGC1A PPFIA4 PPM1A PPM1E PPM1H PPP1R12A PPP1R16B
PPP1R17 PPP1R1B PPT1 PRDX2 PRELID2 PRELP PREX1 PRH2 PRICKLE2 PRIM2 PRKAA1 PRKAA2 PRKAB2 PRKACB PRKD3 PRKG2 PRMT2 PRMT6 PROS1 PRR27 PRRC2B PRRC2C PRRG1 PRUNE2 PSD4
PSMB11 PSMC2 PSMD9 PSMF1 PTAR1 PTCD3 PTCHD4 PTHLH PTN PTPA PTPN14 PTPN2 PTPN9 PTPRJ PTPRK PTPRO PURB PURG PVR QKI QPCTL QRSL1 QSER1 RAB11A RAB11FIP2
RAB9B RABGAP1 RABL2A RABL2B RAD18 RALGAPB RAP1GDS1 RASA3 RASAL1 RASAL2 RASSF8 RBBP4 RBFA RBFOX2 RBM14 RBM17 RBM24 RBM27 RBM3 RBM43 RBM47 RBM7 RBMS2 RBMY1A1 RBMY1B
RBMY1D RBMY1E RBMY1F RBMY1J RBSN RCAN3 RCHY1 RCN1 RCOR3 REEP3 RELA RELCH RELT REPS2 RETREG1 REV1 RFC1 RFC2 RFPL3 RFXAP RGS5 RGS6 RIC3 RIMKLA RIMKLB
RLIG1 RLIM RMND5A RMP64 RNF103 RNF139 RNF144B RNF180 RNF213 RNFT2 RO60 RPE RPE65 RPGR RPIA RPP30 RPS24 RPS6KA6 RPS6KL1 RPTN RREB1 RRM2 RSAD1 RSBN1 RSPH4A
RTKN2 RTN3 RUFY3 RUNDC1 RUNX1T1 RUNX2 RYBP RYR3 S1PR3 SAMD12 SAMD5 SAP30L SAR1A SARAF SATB2 SBNO1 SCAI SCARB2 SCD5 SCFD2 SCIN SCN3B SCN5A SCP2 SCRN3
SCRT1 SDC1 SEC14L2 SEC22A SEC22C SEC23A SEC23B SEC23IP SEMA6C SENP5 SENP7 SEPTIN10 SEPTIN3 SEPTIN6 SEPTIN8 SERAC1 SERBP1 SERF2 SERPINA10 SERPINB13 SERPINB9 SERPINH1 SERTAD2 SETD4 SETD7
SETDB2 SETX SFRP4 SFXN5 SGK3 SGPL1 SGTA SH2D1A SH2D1B SH2D4A SH3BGRL2 SH3BP2 SH3D19 SH3GL1 SH3TC2 SH3YL1 SHC1 SHC3 SHE SHISA2 SHISAL1 SHPRH SIK2 SIKE1 SIM1
SIRT5 SKI SKIDA1 SLC12A8 SLC14A1 SLC16A9 SLC17A5 SLC18A2 SLC22A15 SLC22A3 SLC24A2 SLC25A12 SLC25A16 SLC25A21 SLC25A25 SLC25A42 SLC25A53 SLC26A7 SLC26A9 SLC29A4 SLC2A12 SLC30A10 SLC34A1 SLC35A2 SLC35B4
SLC35D1 SLC35D4 SLC36A1 SLC38A2 SLC39A11 SLC44A3 SLC46A1 SLC46A2 SLC4A4 SLC4A7 SLC5A8 SLC60A1 SLC6A15 SLC6A17 SLC6A6 SLC7A11 SLC7A14 SLC7A2 SLCO1B3 SLCO2A1 SLCO4C1 SLCO5A1 SLITRK2 SMAD2 SMAD4
SMARCD2 SMC2 SMC5 SMCO3 SMCR8 SMIM12 SMIM15 SMIM7 SMIM8 SMYD1 SNHG28 SNPH SNRNP48 SNTB2 SNX1 SNX18 SNX19 SNX20 SNX22 SNX30 SNX33 SOAT1 SOCS4 SOD3 SOWAHA
SOX12 SOX6 SOX8 SOX9 SP2 SP6 SPAG8 SPATA12 SPATA13 SPATA6 SPCS3 SPICE1 SPRTN SPTLC1 SPTLC3 SPTSSA SRP19 SRPK2 SRRD SRSF11 SRSF12 SRSF2 SRSF8 SSH1 SSH2
SSMEM1 SSX2IP ST18 ST6GAL1 ST7L STAG2 STIMATE STK17A STK24 STK35 STN1 STX16 STXBP4 STXBP5 SUCO SUFU SULT1C2 SULT2A1 SUPT16H SUPT7L SUSD6 SUV39H2 SV2B SYBU SYK
SYNJ2BP SYNPO2 SYPL1 SYPL2 SYS1 SYT13 SYT4 SYT7 TAB3 TACR3 TADA2B TAF1 TAF5L TAGAP TAOK1 TATDN3 TBC1D19 TBC1D30 TBC1D5 TBL1XR1 TBL2 TBX18 TCEA1 TCEANC2 TDRD6
TDRP TEAD1 TENT4A TENT5C TET1 TEX2 TFCP2 TFRC TGFB3 THAP2 THEM4 THSD7B THY1 TIFA TIGIT TIPIN TJAP1 TKTL1 TKTL2 TLDC2 TLL1 TLL2 TLR7 TLX1 TM2D2
TM4SF4 TMCC1 TMCC3 TMED5 TMEM107 TMEM108 TMEM115 TMEM121B TMEM131 TMEM139 TMEM14A TMEM150C TMEM151B TMEM167A TMEM168 TMEM170B TMEM208 TMEM234 TMEM236 TMEM254 TMEM33 TMEM40 TMEM41B TMEM63C TMEM87B
TMLHE TMOD1 TMOD3 TMPRSS11BNL TMX1 TNFAIP1 TNFAIP8 TNPO1 TNXB TOE1 TOMM20 TOMM40L TOMM70 TOR1AIP2 TOX4 TP53RK TP73 TPH2 TPM3 TRDMT1 TREM1 TREML4 TRHDE TRIM13 TRIM39
TRIM49 TRIM49C TRIM52 TRIM59 TRIM66 TRIM67 TRIM9 TRIP11 TRIQK TRMT10A TRMT2B TRMT9B TRPC1 TRPC4AP TRPM7 TRPM8 TRPV3 TSC1 TSPYL4 TSR1 TTC14 TTC22 TTC3 TTC39A TTC39C
TUB TUBGCP3 TXNDC5 TYMS TYW5 UACA UBE2B UBE2E1 UBQLN4 UBR3 UBXN4 UCHL5 UFC1 UGGT1 UGT2A3 UHMK1 UMPS UNC119B UNC45B UNC5C UNC5D UPF3B UQCC1 UQCRB UQCRC2
URB1 URM1 USF3 USP12 USP13 USP14 USP15 USP30 USP38 USP6 UVRAG VAMP1 VAMP3 VAMP7 VANGL1 VAX1 VCPIP1 VMA22 VNN1 VPS13A VPS13C VPS35 VPS37A VPS37C VPS54
VTI1A VWA3B WASL WBP1L WDCP WDHD1 WDR33 WDR37 WDR41 WDR7 WDR91 WNK3 WNT16 WSB2 WSCD2 WWC2 XPO4 XRCC2 XYLT1 ZBTB10 ZBTB21 ZBTB34 ZBTB39 ZBTB4 ZBTB41
ZBTB43 ZBTB44 ZBTB8B ZC3H12B ZC3H12C ZC3H13 ZC3H4 ZC3HAV1 ZCCHC10 ZCCHC14 ZCWPW2 ZDHHC15 ZDHHC3 ZFAT ZFHX4 ZFP28 ZFP30 ZFP41 ZFP62 ZFPM2 ZFX ZFY ZKSCAN2 ZKSCAN3 ZMAT2
ZMAT3 ZMIZ1 ZMPSTE24 ZMYM2 ZMYND12 ZNF100 ZNF114 ZNF12 ZNF135 ZNF136 ZNF2 ZNF208 ZNF22-AS1 ZNF234 ZNF250 ZNF254 ZNF260 ZNF273 ZNF276 ZNF280B ZNF280D ZNF320 ZNF324B ZNF347 ZNF394
ZNF398 ZNF410 ZNF468 ZNF470 ZNF471 ZNF480 ZNF486 ZNF492 ZNF493 ZNF501 ZNF510 ZNF518A ZNF530 ZNF548 ZNF554 ZNF557 ZNF562 ZNF582 ZNF585A ZNF586 ZNF592 ZNF605 ZNF609 ZNF621 ZNF623
ZNF626 ZNF652 ZNF654 ZNF677 ZNF678 ZNF680 ZNF681 ZNF701 ZNF704 ZNF708 ZNF716 ZNF74 ZNF747 ZNF764 ZNF776 ZNF782 ZNF80 ZNF805 ZNF81 ZNF813 ZNF816-ZNF321P ZNF830 ZNF831 ZNF91 ZNF92
ZPLD1 ZSCAN30 ZXDA

Gene set: hsa-miR-4777-3p
